diadenosine triphosphate catabolic process
Xenopus tropicalis, Gene Ontology annotations

The chemical reactions and pathways resulting in the breakdown of diadenosine triphosphate, a derivative of the nucleoside adenosine with three phosphate groups attached.

Identifier: GO:0015964
Synonyms: diadenosine triphosphate breakdown; diadenosine triphosphate catabolism; diadenosine triphosphate degradation
Parent terms: is a diadenosine polyphosphate catabolic process
Aspect: biological process
Evidence codes: IBA biological aspect of ancestor

Genes annotated directly (1):
- fhit (fragile histidine triad): involved in, IBA
